Phenotype: resistance to chemicals: increased (morpholines)
Species: Candida albicans SC5314
Database: Candida Genome Database phenotype annotations
Parent terms: is a resistance to chemicals: increased

Genes whose perturbation gives this phenotype (1):
- CYB5 (Cyb5p): null, homozygous diploid, classical genetics PMID:15328107
